Disease: Coronary heart disease
Species: Homo sapiens
Database: DisGeNET, curated associations
UMLS: C0010068
Class: Disease or Syndrome

Associated genes (24):
- APOE (apolipoprotein E): score 0.70; CTD; 1 papers
- APOB (apolipoprotein B): score 0.50; CTD; 1 papers
- LDLR (low density lipoprotein receptor): score 0.50; CTD; 1 papers
- LPA (lipoprotein(a)): score 0.50; CTD; 1 papers
- MTHFR (methylenetetrahydrofolate reductase): score 0.50; CTD; 1 papers
- PLA2G7 (phospholipase A2 group VII): score 0.50; CTD; 1 papers
- HNF1A (HNF1 homeobox A): score 0.47; CTD; 1 papers
- TCF7L2 (transcription factor 7 like 2): score 0.45; CTD; 1 papers
- ZC3HC1 (zinc finger C3HC-type containing 1): score 0.44; CTD; 1 papers
- ABCG5 (ATP binding cassette subfamily G member 5): score 0.42; CTD; 1 papers
- DNAH11 (dynein axonemal heavy chain 11): score 0.41; CTD; 1 papers
- CD36 (CD36 molecule (CD36 blood group)): score 0.40; CTD; 0 papers
- CX3CR1 (C-X3-C motif chemokine receptor 1): score 0.40; CTD; 0 papers
- ACE (angiotensin I converting enzyme): score 0.40; CTD; 1 papers
- MMP3 (matrix metallopeptidase 3): score 0.40; CTD; 0 papers
- PON1 (paraoxonase 1): score 0.40; CTD; 2 papers
- MRAS (muscle RAS oncogene homolog): score 0.40; CTD; 1 papers
- IRS1 (insulin receptor substrate 1): score 0.37; CTD; 1 papers
- VKORC1 (vitamin K epoxide reductase complex subunit 1): score 0.34; CTD; 1 papers
- CCDC92 (coiled-coil domain containing 92): score 0.33; CTD; 1 papers
- ESR2 (estrogen receptor 2): score 0.31; CTD; 1 papers
- PLAU (plasminogen activator, urokinase): score 0.31; CTD; 2 papers
- MACO1 (macoilin 1): score 0.30; CTD; 1 papers
- MIR17HG (miR-17-92a-1 cluster host gene): score 0.30; CTD; 1 papers
